RARS1 (Homo sapiens): relations recorded in curated interaction databases

RARS1 interacts with AAR2 (BioGRID) [PMID 28515276]; ACE2 (BioGRID) [PMID 36057605]; AGR2 (BioGRID) [PMID 30575818]; AHCY (IntAct) [PMID 28877994]; AIMP1 (IntAct/BioGRID/HPRD) [PMID 10358004, 12729910, 17443684, 22863883, 22939629, 26344197 and 4 more]; AIMP2 (IntAct/BioGRID/HPRD) [PMID 9878398, 10913161, 12729910, 22863883, 22939629, 26344197 and 5 more]; ALDH16A1 (BioGRID) [PMID 31536960]; ANKRD55 (BioGRID) [PMID 31620119]; AP2M1 (BioGRID) [PMID 35831314]; APEX1 (BioGRID) [PMID 28986522]; ARHGAP24 (BioGRID) [PMID 36168627]; ARMC5 (BioGRID) [PMID 35687106]; ATG13 (BioGRID) [PMID 35271311]; ATG16L1 (BioGRID) [PMID 30196744]; ATP5F1A (BioGRID) [PMID 35831314]; ATXN3 (BioGRID) [PMID 30455355]; AXL (IntAct/BioGRID) [PMID 35384245]; BAG5 (BioGRID) [PMID 32850835]; BAP1 (BioGRID) [PMID 35446349]; BIRC3 (BioGRID) [PMID 30948266]; BRCA1 (BioGRID) [PMID 26831064]; C1orf131 (BioGRID) [PMID 26472760]; CAP1 (BioGRID) [PMID 35831314]; CAPRIN1 (BioGRID) [PMID 35271311]; CAPZB (BioGRID) [PMID 35271311].
RARS1 interacts with CARS1 (BioGRID) [PMID 35831314]; CAST (BioGRID) [PMID 35831314]; CBFB (IntAct) [PMID 20195357]; CBX3 (BioGRID) [PMID 35831314]; CCAR2 (BioGRID) [PMID 22863883]; CCDC102B (IntAct/BioGRID) [PMID 28514442]; CCDC115 (IntAct/BioGRID) [PMID 32296183, 33961781]; CCDC8 (BioGRID) [PMID 24711643]; CCNF (BioGRID) [PMID 36114006]; CCT8 (BioGRID) [PMID 35831314]; CD68 (IntAct/BioGRID) [PMID 26186194, 28514442, 33961781]; CD93 (IntAct/BioGRID) [PMID 28514442, 33961781]; CDC42 (BioGRID) [PMID 31478661]; CDC73 (BioGRID) [PMID 27462432]; CDH1 (BioGRID) [PMID 25468996]; CEP63 (IntAct) [PMID 35709258]; CFTR (IntAct/BioGRID) [PMID 26618866, 36012204]; CHAT (BioGRID) [PMID 26344197]; CHMP4C (BioGRID) [PMID 31586073]; CIT (BioGRID) [PMID 31586073]; COMTD1 (IntAct/BioGRID) [PMID 26186194, 28514442, 33961781]; CORO1B (BioGRID) [PMID 31536960]; CRY1 (BioGRID) [PMID 25756610]; CTNNB1 (BioGRID) [PMID 27684187]; CTSL (BioGRID) [PMID 34709727].
RARS1 interacts with CTTN (IntAct) [PMID 28877994]; CUL1 (IntAct/BioGRID) [PMID 21145461]; CUL3 (IntAct/BioGRID) [PMID 21145461, 35563538]; CYLD (BioGRID) [PMID 27591049]; DARS1 (IntAct/BioGRID/HPRD) [PMID 10913161, 12729910, 22939629, 26344197, 28514442, 33961781 and 1 more]; DCPS (BioGRID) [PMID 29478914]; DDRGK1 (BioGRID) [PMID 32807901]; DDX17 (BioGRID) [PMID 35831314]; DDX3X (BioGRID) [PMID 34445801]; DHX15 (BioGRID) [PMID 35831314]; DHX9 (BioGRID) [PMID 31536960]; DLAT (BioGRID) [PMID 31536960]; DLD (IntAct/BioGRID) [PMID 29128334]; DNAJA1 (BioGRID) [PMID 22863883]; DNM1L (IntAct/BioGRID) [PMID 29128334]; DPYSL2 (BioGRID) [PMID 35831314]; DSP (BioGRID) [PMID 35831314]; EEF1E1 (IntAct/BioGRID/HPRD) [PMID 12729910, 22939629, 26344197, 28514442, 33961781, 35831314]; EEF2 (BioGRID) [PMID 35831314]; EFTUD2 (BioGRID) [PMID 28515276]; EGFR (BioGRID) [PMID 23956138]; EIF2S3 (BioGRID) [PMID 22863883]; EIF6 (BioGRID) [PMID 22863883]; EMC8 (BioGRID) [PMID 35271311]; EMC9 (BioGRID) [PMID 35271311].
RARS1 interacts with EPRS1 (IntAct/BioGRID/HPRD) [PMID 9556618, 10913161, 12729910, 22939629, 26344197, 28514442 and 3 more]; ESR1 (IntAct/BioGRID) [PMID 31527615]; ESR2 (BioGRID) [PMID 29509190]; EZH2 (BioGRID) [PMID 36517590]; FAM114A1 (BioGRID) [PMID 35831314]; FASN (BioGRID) [PMID 35831314]; FBXO6 (BioGRID) [PMID 22268729]; FBXW7 (BioGRID) [PMID 33658012]; FGFR1 (IntAct/BioGRID) [PMID 31980649]; FLNB (BioGRID) [PMID 35831314]; FLT1 (IntAct/BioGRID) [PMID 35384245]; FLT3 (IntAct/BioGRID) [PMID 35384245]; G3BP1 (IntAct) [PMID 34901782]; G3BP2 (BioGRID) [PMID 35271311]; GAPDH (BioGRID) [PMID 35831314]; GARS1 (BioGRID) [PMID 22939629, 35831314]; GET3 (BioGRID) [PMID 22863883]; GORASP2 (BioGRID) [PMID 35831314]; GRB2 (BioGRID) [PMID 19380743]; GRB7 (BioGRID) [PMID 34718347]; GSK3B (BioGRID) [PMID 30711629]; GSTM3 (BioGRID) [PMID 35831314]; GTF2H3 (IntAct/BioGRID) [PMID 30021884]; HARS1 (BioGRID) [PMID 35831314]; HDAC2 (BioGRID) [PMID 30737378].
RARS1 interacts with HDAC5 (BioGRID) [PMID 21081666]; HDAC6 (BioGRID) [PMID 35676659]; HEXB (BioGRID) [PMID 35831314]; HEXIM1 (BioGRID) [PMID 29845934]; HK1 (BioGRID) [PMID 22863883]; HLA-B (IntAct) [PMID 17353931]; HNRNPH1 (BioGRID) [PMID 35831314]; HNRNPL (BioGRID) [PMID 35831314]; HSD17B4 (BioGRID) [PMID 31536960]; HSP90AA1 (HPRD) [PMID 10913161]; HSPA1A (BioGRID) [PMID 35831314]; HSPA1B (BioGRID) [PMID 35831314]; HSPA2 (BioGRID) [PMID 35831314]; HSPA5 (BioGRID) [PMID 35831314]; HSPA7 (BioGRID) [PMID 35831314]; HSPA8 (BioGRID) [PMID 35831314]; HSPA9 (BioGRID) [PMID 35831314]; HSPB1 (BioGRID) [PMID 35831314]; HSPD1 (BioGRID) [PMID 35831314]; IARS1 (IntAct/BioGRID/HPRD) [PMID 12729910, 22939629, 26344197, 28514442, 33961781, 35831314 and 1 more]; IFT20 (BioGRID) [PMID 29615496]; IKBKE (IntAct) [PMID 17353931]; IKBKG (IntAct) [PMID 14743216]; ILF3 (BioGRID) [PMID 31536960]; ISG15 (BioGRID) [PMID 33024031].
RARS1 interacts with ITFG1 (BioGRID) [PMID 25437307]; JUN (IntAct) [PMID 25609649]; KARS1 (IntAct/BioGRID/HPRD) [PMID 12729910, 22939629, 26344197, 28514442, 33961781, 35831314]; KCTD12 (BioGRID) [PMID 28869606]; LAMP1 (IntAct/BioGRID) [PMID 28514442, 33961781]; LARP7 (BioGRID) [PMID 26725010, 29845934]; LARS1 (IntAct/BioGRID/HPRD) [PMID 10913161, 12729910, 16055448, 22939629, 26344197, 27684187 and 4 more]; LCK (IntAct/BioGRID) [PMID 31980649]; LENG1 (BioGRID) [PMID 26472760]; LGALS9 (BioGRID) [PMID 31995728]; LLGL2 (BioGRID) [PMID 35831314]; LMBR1L (BioGRID) [PMID 31073040]; LOXL2 (BioGRID) [PMID 31409639]; LRPPRC (BioGRID) [PMID 31536960, 35831314]; LRRK2 (IntAct) [PMID 31046837]; MAP1B (BioGRID) [PMID 35777956]; MAP3K14 (IntAct) [PMID 14743216]; MAP4 (BioGRID) [PMID 35831314]; MAPT (IntAct) [PMID 35063084]; MARS1 (IntAct/BioGRID/HPRD) [PMID 10913161, 12729910, 22939629, 26344197, 28514442, 33961781 and 1 more]; MCM2 (BioGRID) [PMID 25963833]; MDM2 (BioGRID) [PMID 24147044]; METTL18 (BioGRID) [PMID 23349634]; MIR1-1 (BioGRID) [PMID 28431233]; MIR1-2 (BioGRID) [PMID 28431233].
RARS1 interacts with MIR106A (BioGRID) [PMID 28431233]; MIR106B (BioGRID) [PMID 28431233]; MIR107 (BioGRID) [PMID 28431233]; MIR10B (BioGRID) [PMID 28431233]; MIR122 (BioGRID) [PMID 28431233]; MIR128-1 (BioGRID) [PMID 28431233]; MIR128-2 (BioGRID) [PMID 28431233]; MIR138-1 (BioGRID) [PMID 28431233]; MIR138-2 (BioGRID) [PMID 28431233]; MIR140 (BioGRID) [PMID 28431233]; MIR141 (BioGRID) [PMID 28431233]; MIR143 (BioGRID) [PMID 28431233]; MIR145 (BioGRID) [PMID 28431233]; MIR155 (BioGRID) [PMID 28431233]; MIR15A (BioGRID) [PMID 28431233]; MIR15B (BioGRID) [PMID 28431233]; MIR16-1 (BioGRID) [PMID 28431233]; MIR16-2 (BioGRID) [PMID 28431233]; MIR17 (BioGRID) [PMID 28431233]; MIR18A (BioGRID) [PMID 28431233]; MIR18B (BioGRID) [PMID 28431233]; MIR199A1 (BioGRID) [PMID 28431233]; MIR199A2 (BioGRID) [PMID 28431233]; MIR19A (BioGRID) [PMID 28431233]; MIR19B1 (BioGRID) [PMID 28431233].
RARS1 interacts with MIR19B2 (BioGRID) [PMID 28431233]; MIR200A (BioGRID) [PMID 28431233]; MIR200B (BioGRID) [PMID 28431233]; MIR200C (BioGRID) [PMID 28431233]; MIR205 (BioGRID) [PMID 28431233]; MIR206 (BioGRID) [PMID 28431233]; MIR20A (BioGRID) [PMID 28431233]; MIR20B (BioGRID) [PMID 28431233]; MIR21 (BioGRID) [PMID 28431233]; MIR214 (BioGRID) [PMID 28431233]; MIR221 (BioGRID) [PMID 28431233]; MIR25 (BioGRID) [PMID 28431233]; MIR29A (BioGRID) [PMID 28431233]; MIR29B2 (BioGRID) [PMID 28431233]; MIR29C (BioGRID) [PMID 28431233]; MIR31 (BioGRID) [PMID 28431233]; MIR34A (BioGRID) [PMID 28431233]; MIR34B (BioGRID) [PMID 28431233]; MIR34C (BioGRID) [PMID 28431233]; MIR363 (BioGRID) [PMID 28431233]; MIR429 (BioGRID) [PMID 28431233]; MIR451A (BioGRID) [PMID 28431233]; MIR7-2 (BioGRID) [PMID 28431233]; MIR7-3 (BioGRID) [PMID 28431233]; MIR9-1 (BioGRID) [PMID 28431233].
RARS1 interacts with MIR9-2 (BioGRID) [PMID 28431233]; MIR9-3 (BioGRID) [PMID 28431233]; MIR92A1 (BioGRID) [PMID 28431233]; MIR92A2 (BioGRID) [PMID 28431233]; MIR93 (BioGRID) [PMID 28431233]; MIR98 (BioGRID) [PMID 28431233]; MIRLET7A1 (BioGRID) [PMID 28431233]; MIRLET7A2 (BioGRID) [PMID 28431233]; MIRLET7A3 (BioGRID) [PMID 28431233]; MIRLET7B (BioGRID) [PMID 28431233]; MIRLET7C (BioGRID) [PMID 28431233]; MIRLET7D (BioGRID) [PMID 28431233]; MIRLET7E (BioGRID) [PMID 28431233]; MIRLET7F1 (BioGRID) [PMID 28431233]; MIRLET7F2 (BioGRID) [PMID 28431233]; MIRLET7G (BioGRID) [PMID 28431233]; MIRLET7I (BioGRID) [PMID 28431233]; MKRN1 (BioGRID) [PMID 32460013]; MOB3C (BioGRID) [PMID 37536630]; MOSPD2 (IntAct) [PMID 29858488]; MTMR7 (BioGRID) [PMID 27432908]; MYC (IntAct/BioGRID) [PMID 21150319, 29467282, 36424410]; NAPA (IntAct) [PMID 28877994]; NAPG (IntAct) [PMID 28877994]; NARS1 (BioGRID) [PMID 22939629].
RARS1 interacts with NCAPH (BioGRID) [PMID 35271311]; NCKIPSD (BioGRID) [PMID 35831314]; NECTIN2 (IntAct/BioGRID) [PMID 28514442, 33961781]; NF2 (BioGRID) [PMID 26549023]; NFKB2 (IntAct) [PMID 14743216]; NFKBIE (IntAct) [PMID 14743216]; NFX1 (BioGRID) [PMID 31059266]; NME1 (IntAct/BioGRID) [PMID 31980649]; NOP56 (IntAct/BioGRID) [PMID 26496610]; NR2C2 (BioGRID) [PMID 30463901]; NTRK1 (BioGRID) [PMID 25921289]; NUDC (BioGRID) [PMID 35831314]; OGT (BioGRID) [PMID 32994395]; OPTN (BioGRID) [PMID 33545068]; PABPC1 (BioGRID) [PMID 35831314]; PABPC4 (BioGRID) [PMID 35831314]; PARS2 (BioGRID) [PMID 31536960]; PDHA1 (IntAct/BioGRID) [PMID 29128334]; PDHX (BioGRID) [PMID 31536960]; PDZD8 (BioGRID) [PMID 35271311]; PEPD (BioGRID) [PMID 35831314]; PHB1 (BioGRID) [PMID 27025967]; PHGDH (IntAct) [PMID 28877994]; PHLPP1 (BioGRID) [PMID 33397691]; PIH1D1 (BioGRID) [PMID 28515276].
RARS1 interacts with PINK1 (BioGRID) [PMID 31300519]; PKN2 (IntAct/BioGRID) [PMID 26496610]; PLEKHA4 (BioGRID) [PMID 31091453]; PLEKHA7 (IntAct) [PMID 28877994]; PLEKHF2 (BioGRID) [PMID 35831314]; POR (IntAct/BioGRID) [PMID 28514442, 33961781]; PRDX3 (BioGRID) [PMID 35831314]; PRKAR1A (BioGRID) [PMID 35831314]; PRKN (BioGRID) [PMID 32929329, 35256949, 35509820]; PRMT1 (BioGRID) [PMID 34728620]; PRPF8 (BioGRID) [PMID 28515276]; PSMD14 (BioGRID) [PMID 30745168]; PSPC1 (BioGRID) [PMID 35271311]; QARS1 (IntAct/BioGRID/HPRD) [PMID 10801842, 10913161, 12729910, 22863883, 22939629, 26344197 and 3 more]; RAB1A (BioGRID) [PMID 35831314]; RAD18 (BioGRID) [PMID 27377895]; RAF1 (IntAct/BioGRID) [PMID 36244648, 37045861]; RAN (BioGRID) [PMID 35831314]; RBMX (HPRD) [PMID 10913161]; RBX1 (BioGRID) [PMID 35831314]; RECQL4 (BioGRID) [PMID 29229926]; RIN3 (IntAct/BioGRID) [PMID 32552912]; RIOK1 (BioGRID) [PMID 21081503]; RMC1 (IntAct/BioGRID) [PMID 33144569]; RNF113A (BioGRID) [PMID 35819319].
RARS1 interacts with RNF123 (BioGRID) [PMID 29676528]; RNF2 (BioGRID) [PMID 24457600]; RNF4 (BioGRID) [PMID 29180619]; RNPS1 (IntAct/BioGRID) [PMID 17353931]; RPLP0 (BioGRID) [PMID 22863883]; RPN1 (IntAct) [PMID 28877994]; RPRD1B (IntAct) [PMID 28877994]; RPS16 (BioGRID) [PMID 35271311]; RPSA (IntAct) [PMID 28877994]; RPTOR (BioGRID) [PMID 25940091]; RRBP1 (IntAct) [PMID 28877994]; RSPRY1 (IntAct) [PMID 28877994]; RUFY1 (BioGRID) [PMID 36282215]; RUNX1 (BioGRID) [PMID 28533407]; RYBP (IntAct/BioGRID) [PMID 34316702]; S100A2 (BioGRID) [PMID 35831314]; SAFB (IntAct) [PMID 28877994]; SDC4 (IntAct) [PMID 28877994]; SDCBP (IntAct/BioGRID) [PMID 26186194, 28514442, 33961781]; SEC13 (IntAct) [PMID 28877994]; SEC23A (IntAct) [PMID 28877994]; SEC23B (IntAct) [PMID 28877994]; SEC24C (IntAct) [PMID 28877994]; SEH1L (IntAct) [PMID 28877994]; SEMA7A (IntAct) [PMID 28877994].
RARS1 interacts with SEPHS1 (IntAct) [PMID 28877994]; SEPTIN2 (IntAct) [PMID 28877994]; SEPTIN7 (IntAct) [PMID 28877994]; SERPINH1 (IntAct) [PMID 28877994]; SET (IntAct) [PMID 28877994]; SETD1A (IntAct) [PMID 28877994]; SF1 (IntAct) [PMID 28877994]; SFPQ (IntAct) [PMID 28877994]; SGF29 (IntAct) [PMID 28877994]; SGTA (IntAct) [PMID 28877994]; SH3GL1 (IntAct) [PMID 28877994]; SH3KBP1 (IntAct) [PMID 28877994]; SHKBP1 (IntAct) [PMID 28877994]; SIPA1L3 (IntAct) [PMID 28877994]; SKIC8 (BioGRID) [PMID 22863883]; SLBP (IntAct) [PMID 28877994]; SMN1 (IntAct) [PMID 28877994]; SMN2 (IntAct) [PMID 28877994]; SMTN (IntAct) [PMID 28877994]; SNAI1 (BioGRID) [PMID 29331416]; SNCA (IntAct/BioGRID) [PMID 31980649]; SNRNP70 (IntAct) [PMID 28877994]; SNW1 (IntAct) [PMID 28877994]; SNX9 (IntAct) [PMID 28877994]; SOAT1 (IntAct/BioGRID) [PMID 29128334].
RARS1 interacts with SORBS1 (IntAct) [PMID 28877994]; SORBS2 (IntAct) [PMID 28877994]; SOX2 (BioGRID) [PMID 34732716]; SPINT1 (IntAct) [PMID 28877994]; SPRTN (BioGRID) [PMID 33567341]; SPTAN1 (IntAct) [PMID 28877994]; SPTBN1 (IntAct) [PMID 28877994]; SQSTM1 (IntAct) [PMID 28877994]; SRC (IntAct) [PMID 28877994]; SRRM2 (IntAct) [PMID 28877994]; SRRT (IntAct) [PMID 28877994]; SSR1 (IntAct) [PMID 28877994]; STAU1 (BioGRID) [PMID 23125841]; STIP1 (BioGRID) [PMID 33239621]; STOML2 (IntAct) [PMID 28877994]; STON2 (IntAct) [PMID 28877994]; SUMO2 (BioGRID) [PMID 32786267]; TAF1 (BIND) [PMID 12808131]; TAL1 (IntAct/BioGRID) [PMID 35140242]; TANK (IntAct) [PMID 14743216]; TARS3 (IntAct/BioGRID) [PMID 28514442, 33961781]; TAX1BP1 (BioGRID) [PMID 35831314]; TEX101 (IntAct/BioGRID) [PMID 30097533]; TFG (IntAct/BioGRID) [PMID 26496610]; TIPARP (BioGRID) [PMID 35439318].
RARS1 interacts with TMPO (BioGRID) [PMID 28902428]; TNFRSF1A (IntAct) [PMID 14743216]; TOP3B (BioGRID) [PMID 34709727]; TPT1 (IntAct) [PMID 27607350]; TRIM25 (BioGRID) [PMID 29117863]; TRIM33 (BioGRID) [PMID 36261009]; TRIM50 (BioGRID) [PMID 28431233]; TRIM67 (BioGRID) [PMID 36215168]; TUBB (BioGRID) [PMID 22863883]; TUBB3 (BioGRID) [PMID 22863883]; TUBGCP2 (BioGRID) [PMID 23443559]; UBC (BioGRID) [PMID 16196087]; UBE2M (BioGRID) [PMID 28581483]; UFL1 (BioGRID) [PMID 32807901]; USP10 (BioGRID) [PMID 32382008]; USP14 (BioGRID) [PMID 30425250]; VCAM1 (IntAct/BioGRID) [PMID 19738201, 22623428]; VCP (BioGRID) [PMID 35562734]; VIRMA (BioGRID) [PMID 29507755]; WBP4 (BioGRID) [PMID 34133714]; WDR5 (BioGRID) [PMID 33022573, 33472061]; WWOX (BioGRID) [PMID 30619736]; WWP2 (BioGRID) [PMID 31048545]; XRCC6 (BioGRID) [PMID 31536960]; ZC3H18 (BioGRID) [PMID 29298432].
RARS1 interacts with ZNF521 (IntAct/BioGRID) [PMID 32296183]; ZNF598 (BioGRID) [PMID 28685749]; ZRANB1 (BioGRID) [PMID 33853758, 35944360].
RARS1 is in a complex with AIMP1 (IntAct/CORUM) [PMID 14681455, 16169847, 19131329, 25288775, 32644155]; AIMP2 (IntAct/CORUM) [PMID 14681455, 16169847, 19131329, 32644155]; DARS1 (IntAct/CORUM) [PMID 14681455, 16169847, 19131329, 32644155]; EEF1E1 (IntAct/CORUM) [PMID 14681455, 16169847, 19131329, 32644155]; EPRS1 (IntAct/CORUM) [PMID 14681455, 16169847, 19131329, 32644155]; IARS1 (IntAct/CORUM) [PMID 14681455, 16169847, 19131329, 32644155]; KARS1 (IntAct/CORUM) [PMID 14681455, 16169847, 19131329, 32644155]; LARS1 (IntAct/CORUM) [PMID 14681455, 16169847, 19131329, 32644155]; MARS1 (IntAct/CORUM) [PMID 14681455, 16169847, 19131329, 32644155]; QARS1 (IntAct/CORUM) [PMID 14681455, 16169847, 19131329, 25288775, 32644155].